# ectopic thymus

Organism: Homo sapiens
Source: Harmonizome dataset DISEASES Text-mining Gene-Disease Association Evidence Scores
Set type: disease
Association: gene-disease associations from automated text-mining of biomedical literature
Measurement: association by text-mining

Genes (16):
TFAP2A, FOXN1, SYP, CD5, CD99, CALCA, CALB2, NKX2-1, TSHR, CD4, CD7, BCL2, CHGA, DNTT, NOTCH1, CD19
